epithelial cell maturation involved in salivary gland development
Mus musculus, Gene Ontology annotations

The developmental process, independent of morphogenetic (shape) change, that is required for an epithelial cell of the salivary gland to attain its fully functional state.

Identifier: GO:0060691
Parent terms: is a epithelial cell maturation; part of epithelial cell differentiation involved in salivary gland development
Aspect: biological process
Evidence codes: IMP mutant phenotype

Genes annotated directly (1):
- Xbp1 (X-box binding protein 1): acts upstream of or within, IMP (occurs in submandibular gland; results in maturation of acinar cell) PMID:16362047; IMP (occurs in salivary gland epithelium; results in maturation of acinar cell) PMID:16362047
